NAIF1 (nuclear apoptosis inducing factor 1)
Homo sapiens, ChEA3 tissue library, hematopoietic

Content: genes co-expressed with the factor in samples of this tissue

Co-expressed genes (300):
AC096649.1, SIRT4, SNX6P1, DUX4L4, ZNF568, CA5A, RFESDP1, TNNT2, RP11-1396O13.22, RP11-27M5.1, PDE4C, CYP3A43, NANOG, PRKAG3, MOBP, TLCD2, ZNF713, ZNF554, FBLIM1, AC111200.2, PRKN, CFAP221, SLC67A1, RP11-344A7.1, RP11-586D19.1,
PCDHB1, SIGLEC31P, ETFBKMT, RP11-561C5.1, RPL15P3, BSX, AC087163.3, SYT5, ZNF559-ZNF177, OR11H4, CTD-2542C24.2, CATSPERG, BAGE5, P2RX5-TAX1BP3, TSLIG3C, SLC29A4, EXD1, AGMAT, PRR19, EEF1E1P1, ZNF607, SYNPO2L, OPRD1, SPATA31H1, LIPH,
CAMK2B, AC078899.3, AKIP1, ARFRP1, RP1-34L19.1, NDE1P2, RERG, TACC2, TSPAN10, MYH7B, RP11-753E22.2, ZNF969P, PYGM, AKR1B10, ZCWPW2, SH2D3A, PRELP, PLA2G4C, DCBLD1, TCF23, AC104978.1, HIRAP1, RP11-84H6.1, RFTN2, ZNF843,
PTPN3, IL6RP1, CA14, GRHL1, CFAP74, RP11-124D2.7, MPLKIP, MOGAT3, BICDL1, RP11-111M22.2, RNF207, ADRA1A, CHST5, PIGR, DACT3, FABP2, AC093899.3, AL365202.1, CFAP251, NMNAT1, MLXIPL, RP11-159H3.1, RP5-1193P9.4, SLC52A1, A1BG,
MRLN, C3orf70, WDR83, KIR3DX1, LRRC74BNL, DAPK2, RPS6P20, OLAH, CPAMD8, FUT2, ELOCP33, CPT1C, TRIM73, MYO15A, LRP2, EEF1A1P11, RPLP0P2, PGBD5, TTYH1, RP11-56L13.4, KB-1980E6.2, LRRC56, NPFFR1, RP1-296G17.3, USHBP1,
CHST9, FITM2, TFAP4, ADAM29, FER1L4, IFT22, ZNF726, SLC28A2, DZANK1, OAZ3, RP11-648O15.1, HNRNPA1P40, HAMP, OPA3, RP11-382D8.5, RP11-77H9.1, KRTAP22-2, MS4A10, IQANK1, ELMOD3, GRAMD4P6, RPL23AP65, ANKS1B, LRTM1, CTB-134H23.3,
RPS3AP5, RP11-15G8.1, RP11-503I22.2, RP11-586K12.5, GGT6, GUSBP5, PLXNA3, AC016712.1, SDHAF4, IL12RB1, GLTP, LRP2BP, RP11-1081K18.1, RP11-210L7.1, OR2T6, TMEM130, RP11-19N8.6, RP11-175B9.3, RPS3AP26, GRM6, MAPK13, CTRB1, RP1L1, TTC7B, CTD-2315A10.1,
EEF1A1P9, KCTD19, SLC1A6, RPL7P23, CCL16, SCIN, FOXR2, SPIRE2, PRR27, DRAXIN, MAB21L4, FFAR2, RPL15P2, YWHAQP5, SPINK13, CCDC81, AC110926.4, EEF1A1P8, ABHD14A, RPL21P119, RP11-513D4.3, CA6, EEF1A1P6, KCNH6, AL353662.1,
GTF2IRD2, SLC14A2, RPL3P2, HCAR1, ERBB2, LRRC74B, LRIG2, GPR83, SHISA2, ZNF385C, PPP1R13L, MCMDC2, RP11-457I16.4, MEFV, TMC7, MALL, ALPP, FBXO43, EEF1A1P19, KSR1P1, AC073065.3, RP11-483E23.12, RP11-536P16.11, CH17-184J24.5, IGHVII-62-1,
RP11-485B17.12, TSPY21P, RP11-17E15.1, AC005042.1, AC006499.9, AC007322.5, AC008622.1, AC008641.1, AC011380.1, AC012363.1, AC016734.1, AC018902.1, AC022210.1, AC026449.1, AC055866.1, AC069499.1, AC073130.2, AC091304.1, AC098784.1, AC104581.1, AC105009.1, AC126407.1, AL049872.1, AL138751.1, AL158839.1,
AL356135.1, AP001888.1, CR759815.1, CR847794.1, CT476828.15, CT476828.7, CT476828.8, CTD-2031P19.4, GU182354.5, GU182358.3, HCG19P, IGHD1-1, IGHD1-14, IGHD1-20, IGHD1-26, IGHD1-7, IGHD1OR15-1A, IGHD1OR15-1B, IGHD2-21, IGHD4-11, IGHD4-17, IGHD4-23, IGHD4-4, IGHD4OR15-4A, IGHD4OR15-4B,
IGHD5-12, IGHD5-18, IGHD5-24, IGHD5-5, IGHD5OR15-5A, IGHD5OR15-5B, IGHD6-13, IGHD6-19, IGHD6-25, IGHD6-6, IGHD7-27, IGHV1OR16-2, IGHVIII-22-2, KRT18P53, NMTRS-TGA3-1, RP1-66C13.2, RP11-145M9.2, RP11-157B13.10, RP11-23E10.5, RP11-324E6.8, RP11-395E19.5, RP11-432M8.4, RP11-435I10.6, RP11-467N20.8, RP11-552E4.4
